# protein-cysteine S-stearoyltransferase activity (GO:0140439)

Organism: Mus musculus
Source: miEAA, GO Annotations indirect mature

microRNAs (31):
mmu-miR-10a-5p mmu-miR-10b-5p mmu-miR-1195 mmu-miR-1199-5p mmu-miR-139-5p mmu-miR-149-5p mmu-miR-181a-5p mmu-miR-26a-5p mmu-miR-298-5p mmu-miR-3082-5p mmu-miR-3089-5p mmu-miR-3094-5p mmu-miR-329-3p mmu-miR-339-5p mmu-miR-342-3p mmu-miR-34b-5p mmu-miR-362-3p mmu-miR-376c-3p mmu-miR-377-3p mmu-miR-425-5p mmu-miR-466g mmu-miR-493-3p mmu-miR-5135 mmu-miR-574-5p mmu-miR-665-3p
mmu-miR-706 mmu-miR-709 mmu-miR-760-3p mmu-miR-804 mmu-miR-883a-5p mmu-miR-9-5p
